Organism: Rattus norvegicus
Source: Gene Ontology annotations
Aspect: biological process
Evidence codes: IBA biological aspect of ancestor; IEA electronic annotation; ISO sequence orthology

Genes annotated directly (2):
- Papss1: acts upstream of or within, ISO | involved in, IBA; IEA; ISO
- Papss2: involved in, IEA; ISO

GO term: 3'-phosphoadenosine 5'-phosphosulfate biosynthetic process
The chemical reactions and pathways resulting in the formation of 3'-phosphoadenosine 5'-phosphosulfate, a naturally occurring mixed anhydride. It is an intermediate in the formation of a variety of sulfo compounds in biological systems.
Identifier: GO:0050428
Synonyms: 3'-phosphoadenosine 5'-phosphosulfate anabolism; 3'-phosphoadenosine 5'-phosphosulfate biosynthesis; 3'-phosphoadenosine 5'-phosphosulfate formation; 3'-phosphoadenosine 5'-phosphosulfate synthesis; 3'-phosphoadenosine 5'-phosphosulphate biosynthesis; 3'-phosphoadenosine 5'-phosphosulphate biosynthetic process
Parent terms: is a purine ribonucleotide biosynthetic process; is a purine ribonucleoside bisphosphate biosynthetic process; is a sulfur compound biosynthetic process; is a 3'-phosphoadenosine 5'-phosphosulfate metabolic process
